Term: mammary epithelium
Species: Homo sapiens
Database: TISSUES (Jensen lab), knowledge channel; confidence from 1 to 5
Description: The human breast epithelium is a branching ductal system composed of an inner layer of polarized luminal epithelial cells and an outer layer of myoepithelial cells that terminate in distally located terminal duct lobular units (TDLUs).
Identifier: BTO:0001430
Parent terms: is a breast epithelium
Aspect: BrendaTissueOBO

Genes annotated directly (3):
- KIAA1217 (KIAA1217): confidence 4, UniProtKB-RC
- RBCK1 (RANBP2-type and C3HC4-type zinc finger containing 1): confidence 4, UniProtKB-RC
- S100A2 (S100 calcium binding protein A2): confidence 4, UniProtKB-RC
